Organism: Homo sapiens
Source: miEAA, NPInter mature

microRNAs (125):
- hsa-miR-105-3p
- hsa-miR-106a-3p
- hsa-miR-1207-3p
- hsa-miR-1272
- hsa-miR-1275
- hsa-miR-128-3p
- hsa-miR-1283
- hsa-miR-129-2-3p
- hsa-miR-1305
- hsa-miR-130a-3p
- hsa-miR-130b-3p
- hsa-miR-132-3p
- hsa-miR-137-3p
- hsa-miR-143-3p
- hsa-miR-145-3p
- hsa-miR-148a-3p
- hsa-miR-148b-3p
- hsa-miR-149-3p
- hsa-miR-152-3p
- hsa-miR-1825
- hsa-miR-186-3p
- hsa-miR-18a-3p
- hsa-miR-18b-3p
- hsa-miR-191-3p
- hsa-miR-1915-3p
- hsa-miR-19a-3p
- hsa-miR-19b-1-5p
- hsa-miR-205-3p
- hsa-miR-2054
- hsa-miR-2115-3p
- hsa-miR-212-3p
- hsa-miR-2278
- hsa-miR-24-2-5p
- hsa-miR-25-3p
- hsa-miR-29a-3p
- hsa-miR-301a-3p
- hsa-miR-301b-3p
- hsa-miR-3118
- hsa-miR-3121-3p
- hsa-miR-3136-5p
- hsa-miR-3137
- hsa-miR-3149
- hsa-miR-3163
- hsa-miR-3180-3p
- hsa-miR-32-3p
- hsa-miR-3200-3p
- hsa-miR-320e
- hsa-miR-33a-3p
- hsa-miR-33b-3p
- hsa-miR-340-3p
- hsa-miR-34a-3p
- hsa-miR-34c-3p
- hsa-miR-361-3p
- hsa-miR-363-3p
- hsa-miR-3666
- hsa-miR-367-3p
- hsa-miR-371a-3p
- hsa-miR-373-3p
- hsa-miR-383-5p
- hsa-miR-412-3p
- hsa-miR-4259
- hsa-miR-4263
- hsa-miR-4279
- hsa-miR-4284
- hsa-miR-4295
- hsa-miR-4320
- hsa-miR-448
- hsa-miR-449a
- hsa-miR-449b-3p
- hsa-miR-452-3p
- hsa-miR-454-3p
- hsa-miR-4735-3p
- hsa-miR-485-3p
- hsa-miR-486-3p
- hsa-miR-488-3p
- hsa-miR-489-3p
- hsa-miR-493-3p
- hsa-miR-495-3p
- hsa-miR-498-5p
- hsa-miR-499a-3p
- hsa-miR-513a-3p
- hsa-miR-513c-5p
- hsa-miR-514a-3p
- hsa-miR-514b-3p
- hsa-miR-517-5p
- hsa-miR-518d-3p
- hsa-miR-518e-3p
- hsa-miR-518f-3p
- hsa-miR-519a-3p
- hsa-miR-519b-3p
- hsa-miR-519c-3p
- hsa-miR-520c-3p
- hsa-miR-520d-3p
- hsa-miR-522-3p
- hsa-miR-523-3p
- hsa-miR-524-3p
- hsa-miR-526a-5p
- hsa-miR-548a-5p
- hsa-miR-548b-3p
- hsa-miR-548c-3p
- hsa-miR-548d-3p
- hsa-miR-548g-3p
- hsa-miR-548h-5p
- hsa-miR-548i
- hsa-miR-548j-5p
- hsa-miR-548w
- hsa-miR-559
- hsa-miR-5688
- hsa-miR-573
- hsa-miR-578
- hsa-miR-590-3p
- hsa-miR-603
- hsa-miR-607
- hsa-miR-616-3p
- hsa-miR-640
- hsa-miR-659-3p
- hsa-miR-664a-3p
- hsa-miR-7-1-3p
- hsa-miR-7-2-3p
- hsa-miR-764
- hsa-miR-875-3p
- hsa-miR-888-3p
- hsa-miR-92a-1-5p
- hsa-miR-92b-3p
- hsa-miR-944

microRNA set: NCOA1
